cell junction assembly
Caenorhabditis elegans, Gene Ontology annotations

A cellular process that results in the aggregation, arrangement and bonding together of a set of components to form a cell junction.

Identifier: GO:0034329
Parent terms: is a cellular component assembly; is a cell junction organization
Child terms with annotated genes: cell-cell junction assembly (5); cell-substrate junction assembly (10); synapse assembly (22)
Aspect: biological process
Evidence codes: IEA electronic annotation

Genes annotated directly (1):
- pak-1 (Serine/threonine-protein kinase pak-1): involved in, IEA

Further genes annotated to more specific terms (36):
syg-2 mtm-9 ldb-1 lnp-1 sad-1 ntl-9 nab-1 mtm-6 tbcd-1 hrpa-1 egl-27 lgc-36 syg-1 mig-10 rig-4 unc-7 nlg-1 crt-1 spv-1 unc-4 ptp-3 lgc-37 plx-1 nrx-1 rig-1
plx-2 bam-2 unc-52 dlg-1 let-413 pig-1 fsn-1 pax-3 sam-10 pat-12 math-33
